Structure: superficial cell layer of pelvic urethra of male
Species: Mus musculus
Database: Alliance of Genome Resources curated wild-type expression
Identifier: EMAPA:36120
Parent terms: is a superficial cell layer of pelvic urethra; part of epithelium of pelvic urethra of male
Child terms with annotated genes: superficial cell layer of dorsal pelvic urethra of male (25); superficial cell layer of ventral pelvic urethra of male (24)
Aspect: anatomical structure

Genes expressed here (20):
- Aicda (activation-induced cytidine deaminase): (TS25, RNA in situ) PMID:23920106; (TS28, RNA in situ) PMID:23920106
- Tet2 (tet methylcytosine dioxygenase 2): (TS28, RNA in situ) PMID:23920106; (TS25, RNA in situ) PMID:23920106
- Wnt6 (WNT family member 6): (TS25, RNA in situ) PMID:21936019
- Wnt2b (wingless-type MMTV integration siteWNT): (TS25, RNA in situ) PMID:21936019
- Mbd4 (methyl-CpG binding domain protein 4): (TS25, RNA in situ) PMID:23920106; (TS28, RNA in situ) PMID:23920106
- Tet3 (tet methylcytosine dioxygenase 3): (TS25, RNA in situ) PMID:23920106; (TS28, RNA in situ) PMID:23920106
- Msh2 (mutS homolog 2): (TS28, RNA in situ) PMID:23920106; (TS25, RNA in situ) PMID:23920106
- Mlh1 (mutL homolog 1): (TS25, RNA in situ) PMID:23920106; (TS28, RNA in situ) PMID:23920106
- Pms2 (PMS1 homolog2, mismatch repair system component): (TS25, RNA in situ) PMID:23920106; (TS28, RNA in situ) PMID:23920106
- Apobec2 (apolipoprotein B mRNA editing enzyme, catalytic polypeptide 2): (TS25, RNA in situ) PMID:23920106; (TS28, RNA in situ) PMID:23920106
- Wnt7b (WNT family member 7B): (TS25, RNA in situ) PMID:21936019
- Smug1 (single-strand selective monofunctional uracil DNA glycosylase): (TS25, RNA in situ) PMID:23920106; (TS28, RNA in situ) PMID:23920106
- Tdg (thymine DNA glycosylase): (TS28, RNA in situ) PMID:23920106; (TS25, RNA in situ) PMID:23920106
- Upk1b (uroplakin 1B): (TS25, RNA in situ) PMID:21905163
- Mbd2 (methyl-CpG binding domain protein 2): (TS25, RNA in situ) PMID:23920106; (TS28, RNA in situ) PMID:23920106
- Chd2 (chromodomain helicase DNA binding protein 2): (TS25, RNA in situ) PMID:23920106; (TS28, RNA in situ) PMID:23920106
- Dnmt3b (DNA methyltransferase 3B): (TS25, RNA in situ) PMID:23920106
- Apobec3 (apolipoprotein B mRNA editing enzyme, catalytic polypeptide 3): (TS25, RNA in situ) PMID:23920106; (TS28, RNA in situ) PMID:23920106
- Dnmt3a (DNA methyltransferase 3A): (TS25, RNA in situ) PMID:23920106
- Wnt4 (WNT family member 4): (TS25, RNA in situ) PMID:21936019

Further genes annotated to more specific terms (19):
Amhr2, Bmp2, Cd24a, Cdh1, Dnmt1, Esrrg, Fzd7, Kdm1a, Krt20, Krt7, Lrp5, Lrp6, Sema3c, Snai3, Sprr1a, Tmprss2, Twist1, Upk3a, Wnt2
